Organism: Mus musculus
Source: miEAA, miRPathDB WikiPathways mature

microRNAs (9):
mmu-miR-125b-5p, mmu-miR-133a-3p, mmu-miR-143-3p, mmu-miR-155-5p, mmu-miR-1a-3p, mmu-miR-23a-5p, mmu-miR-29b-1-5p, mmu-miR-29b-2-5p, mmu-miR-450a-5p

microRNA set: MAPK signaling pathway
